# L-serine ammonia-lyase activity

Organism: Pseudomonas aeruginosa PAO1
Source: Gene Ontology annotations
Aspect: molecular function
Evidence codes: IBA biological aspect of ancestor; IEA electronic annotation

Catalysis of the reaction: L-serine = pyruvate + NH4+.

Genes annotated directly (4):
- sdaA (L-serine dehydratase): enables, IEA; IBA
- PA0851 (hypothetical protein): enables, IBA
- PA2683 (serine/threonine dehydratase): enables, IBA
- sdaB (L-serine dehydratase): enables, IEA; IBA

Identifier: GO:0003941
Synonyms: L-serine deaminase activity; L-serine hydro-lyase (deaminating) activity
Parent terms: is a ammonia-lyase activity
